Organism: Canis lupus familiaris
Source: Gene Ontology annotations
Aspect: cellular component
Evidence codes: IBA biological aspect of ancestor; IEA electronic annotation; ISS sequence or structural similarity

Genes annotated directly (12):
- ARHGAP35 (Rho GTPase activating protein 35): located in, ISS; IEA
- CCDC66 (coiled-coil domain containing 66): located in, IEA; ISS
- DRC4 (dynein regulatory complex subunit 4): is active in, IBA
- EXOC7 (exocyst complex component 7): is active in, IEA
- GAS2L2 (growth arrest specific 2 like 2): colocalizes with, IEA
- GLE1 (GLE1 RNA export mediator): part of, IEA
- LOC611691 (protein pitchfork-like): is active in, IBA
- RAB8A (RAB8A, member RAS oncogene family): located in, ISS
- RPGR (retinitis pigmentosa GTPase regulator): located in, ISS
- TTLL4 (tubulin tyrosine ligase like 4): is active in, IBA; IEA | located in, IEA
- TTLL6 (tubulin tyrosine ligase like 6): is active in, IBA; IEA | located in, IEA
- TTLL9 (tubulin tyrosine ligase like 9): is active in, IBA; IEA | located in, IEA

Genes annotated directly: located in, IEA (99):
LRRC45, ARMC9, MKKS, CEP131, FAM184A, IFT57, DRC2, AGBL2, CDK5RAP2, CAMSAP3, CEP44, RUVBL1, CADPS2, CCDC61, PKHD1, CCDC81, FAM161A, INTU, CIBAR1, CCDC88A, CEP170, CAMSAP2, STIL, ATXN10, NEDD9,
NIN, RILPL2, WDR90, SPACA9, ARL3, RPGRIP1L, DCTN1, MKS1, TUBG1, ODF2L, WHRN, CEP89, CROCC, NME7, A0A8I3RSS6, CFAP206, RILPL1, CCDC170, HDAC6, CFAP410, MAP4, TBC1D30, ALPK1, BBIP1, WDR11,
MAPK15, CCDC178, CDK2, GLI2, USH1G, MPHOSPH9, EFHC2, SDCCAG8, CEP152, TEX12, CNTROB, KIF20B, DAAM1, PTPN23, TBC1D7, CEP43, KIFAP3, EVC, SPAG5, CFAP90, C2CD3, MAP2K1, ENTR1, TSGA10IP, EZR,
PSMB4, KATNIP, CETN4, WDR35, CILK1, WRAP73, POC1B, CPAP, PIN1, MLF1, SAXO4, POC1A, RP2, CIMIP2A, CEP350, CEP250, CDC45, DYNC2I2, IFT74, PKD2, RABEP2, DRC10, LUZP1, TTLL1

Genes annotated directly: is active in, IBA | located in, IEA (55):
- AHI1 (Abelson helper integration site 1)
- BBS2 (Bardet-Biedl syndrome 2)
- BBS4 (Bardet-Biedl syndrome 4)
- BBS5 (Bardet-Biedl syndrome 5)
- BBS7 (Bardet-Biedl syndrome 7)
- CCSAP (centriole, cilia and spindle associated protein)
- CEP19 (centrosomal protein 19)
- CEP20 (centrosomal protein 20)
- CEP41 (centrosomal protein 41)
- CEP78 (centrosomal protein 78)
- CFAP100 (cilia and flagella associated protein 100)
- CFAP126 (cilia and flagella associated protein 126)
- CFAP157 (cilia and flagella associated protein 157)
- CFAP184 (cilia and flagella associated protein 184)
- CFAP20 (cilia and flagella associated protein 20)
- CFAP263 (cilia and flagella associated protein 263)
- CIBAR2 (CBY1 interacting BAR domain containing 2)
- CPLANE2 (ciliogenesis and planar polarity effector complex subunit 2)
- DYNC2LI1 (dynein cytoplasmic 2 light intermediate chain 1)
- DZIP1 (DAZ interacting zinc finger protein 1)
- DZIP1L (DAZ interacting zinc finger protein 1 like)
- FBF1 (Fas binding factor 1)
- FBXW8 (F-box and WD repeat domain containing 8)
- IFT140 (intraflagellar transport 140)
- IFT172 (intraflagellar transport 172)
- IFT20 (intraflagellar transport 20)
- IFT54 (intraflagellar transport 54)
- IFT56 (intraflagellar transport 56)
- IFT81 (intraflagellar transport 81)
- IFT88 (intraflagellar transport 88)
- KIAA0586 (KIAA0586)
- KNCN (kinocilin)
- LOC119868745 (oral-facial-digital syndrome 1 protein-like)
- LOC479047 (tubulin tyrosine ligase-like family, member 13)
- NEDD1 (NEDD1 gamma-tubulin ring complex targeting factor)
- NPHP4 (nephrocystin 4)
- ODAD3 (outer dynein arm docking complex subunit 3)
- OFD1 (OFD1 centriole and centriolar satellite protein)
- PCM1 (pericentriolar material 1)
- RILP (Rab interacting lysosomal protein)
- RTTN (rotatin)
- SAXO1 (stabilizer of axonemal microtubules 1)
- SAXO2 (stabilizer of axonemal microtubules 2)
- SPATA7 (spermatogenesis associated 7)
- SSNA1 (SS nuclear autoantigen 1)
- SSX2IP (SSX family member 2 interacting protein)
- TAPT1 (transmembrane anterior posterior transformation 1)
- TBC1D31 (TBC1 domain family member 31)
- TOPORS (TOP1 binding arginine/serine rich protein, E3 ubiquitin ligase)
- TTBK2 (tau tubulin kinase 2)
- TTC8 (tetratricopeptide repeat domain 8)
- TTLL11 (tubulin tyrosine ligase like 11)
- TTLL2 (tubulin tyrosine ligase like 2)
- TTLL5 (tubulin tyrosine ligase like 5)
- TTLL7 (tubulin tyrosine ligase like 7)

Further genes annotated to more specific terms (1):
CDC14A

GO term: ciliary basal body
A membrane-tethered, short cylindrical array of microtubules and associated proteins found at the base of a eukaryotic cilium (also called flagellum) that is similar in structure to a centriole and derives from it. The cilium basal body is the site of assembly and remodeling of the cilium and serves as a nucleation site for axoneme growth. As well as anchoring the cilium, it is thought to provide a selective gateway regulating the entry of ciliary proteins and vesicles by intraflagellar transport.
Identifier: GO:0036064
Synonyms: cilial basal body; cilium basal body; kinetosome; microtubule basal body
Parent terms: is a microtubule organizing center; part of cilium
Child terms with annotated genes: kinociliary basal body (3)
